# mitochondrial DNA-directed RNA polymerase complex

Organism: Mus musculus
Source: Gene Ontology annotations
Aspect: cellular component
Evidence codes: IBA biological aspect of ancestor

A DNA-directed RNA polymerase complex located in the mitochondrion. Mitochondrial RNA polymerase is composed of two subunits, a catalytic core, which resembles the enzymes from bacteriophage T7 and T3, and a specificity factor required for promoter recognition, which is similar to members of the eubacterial sigma factor family. In S. cerevisiae, these are encoded by the nuclear genes RPO41 and MTF1 and the specificity factor, required for promoter recognition and initiation, is not present in the elongating form.

Genes annotated directly (1):
- Polrmt (polymerase (RNA) mitochondrial (DNA directed)): part of, IBA

Identifier: GO:0034245
Synonyms: mitochondrial RNA polymerase holoenzyme complex
Parent terms: is a DNA-directed RNA polymerase complex; is a mitochondrial protein-containing complex
